# Chromosome UScaf3878

Organism: Sus scrofa
Source: miEAA, miRBase Chromosomes mature

microRNAs (1):
ssc-miR-26a
